Organism: Danio rerio
Source: FishEnrichr library Phenotype GeneRIF Predicted zscore
Set type: genes predicted for the term from their co-expression with genes already linked to it

Genes (91):
- ackr3b (atypical chemokine receptor 3b)
- ajuba (ajuba LIM protein)
- amotl2a (angiomotin like 2a)
- angptl2b (angiopoietin like 2b)
- bmp2a (bone morphogenetic protein 2a)
- boc (BOC cell adhesion associated, oncogene regulated)
- cav1 (caveolin 1)
- cd2ap (CD2 associated protein)
- cdh2 (cadherin 2, type 1, N-cadherin (neuronal))
- cdo1 (cysteine dioxygenase, type I)
- cdon (cell adhesion associated, oncogene regulated)
- cemip2 (cell migration inducing hyaluronidase 2)
- cnn2 (calponin 2)
- col12a1b (collagen, type XII, alpha 1b)
- col18a1a (collagen type XVIII alpha 1 chain a)
- col1a1a (collagen, type I, alpha 1a)
- col1a1b (collagen, type I, alpha 1b)
- col4a5 (collagen type IV alpha 5 chain)
- col4a6 (collagen, type IV, alpha 6)
- creb3l2 (cAMP responsive element binding protein 3 like 2)
- cxcl12b (C-X-C motif chemokine ligand 12b)
- cyp26b1 (cytochrome P450 family 26 subfamily B member 1)
- dld (deltaD)
- dlx3b (distal-less homeobox 3b)
- dlx5a (distal-less homeobox 5a)
- dusp6 (dual specificity phosphatase 6)
- efnb2b (ephrin B2b)
- epha4a (eph receptor A4a)
- ephb4b (eph receptor B4b)
- erbb2 (erb-b2 receptor tyrosine kinase 2)
- fbn3 (fibrillin 3)
- fgf3 (fibroblast growth factor 3)
- fgfr1a (fibroblast growth factor receptor 1a)
- fgfr2 (fibroblast growth factor receptor 2)
- foxc1a (forkhead box C1a)
- foxc1b (forkhead box C1b)
- frem1b (Fras1 related extracellular matrix 1b)
- fzd2 (frizzled class receptor 2)
- fzd7a (frizzled class receptor 7a)
- gas6 (growth arrest specific 6)
- gli2a (GLI family zinc finger 2a)
- gli2b (GLI family zinc finger 2b)
- gpc4 (glypican 4)
- grhl1 (grainyhead like transcription factor 1)
- hmcn2 (hemicentin 2)
- id1 (inhibitor of DNA binding 1, HLH protein)
- igf2bp1 (insulin like growth factor 2 mRNA binding protein 1)
- ism1 (isthmin 1)
- itga8 (integrin subunit alpha 8)
- itgav (integrin subunit alpha V)
- jag1b (jagged canonical Notch ligand 1b)
- jupa (junction plakoglobin a)
- klf6a (KLF transcription factor 6a)
- kremen1 (kringle containing transmembrane protein 1)
- krt8 (keratin 8)
- lama5 (laminin subunit alpha 5)
- lamb1a (laminin subunit beta 1a)
- lfng (LFNG O-fucosylpeptide 3-beta-N-acetylglucosaminyltransferase)
- lum (lumican)
- mdka (midkine a)
- mmp14a (matrix metallopeptidase 14a (membrane-inserted))
- mmp14b (matrix metallopeptidase 14b (membrane-inserted))
- mmp2 (matrix metallopeptidase 2)
- nanos1 (nanos homolog 1)
- net1 (neuroepithelial cell transforming 1)
- nog1 (noggin 1)
- notch3 (notch receptor 3)
- nrarpa (NOTCH regulated ankyrin repeat protein a)
- ntn2 (netrin 2)
- pard6gb (par-6 family cell polarity regulator gamma b)
- pdgfra (platelet-derived growth factor receptor, alpha polypeptide)
- plod1a (procollagen-lysine, 2-oxoglutarate 5-dioxygenase 1a)
- s1pr1 (sphingosine-1-phosphate receptor 1)
- sdc2 (syndecan 2)
- serpinh1b (serpin peptidase inhibitor, clade H (heat shock protein 47), member 1b)
- sfrp5 (secreted frizzled-related protein 5)
- smad1 (SMAD family member 1)
- smo (smoothened, frizzled class receptor)
- sox9a (SRY-box transcription factor 9a)
- sparc (secreted protein, acidic, cysteine-rich (osteonectin))
- sulf1 (sulfatase 1)
- tgfb3 (transforming growth factor, beta 3)
- tp63 (tumor protein p63)
- vclb (vinculin b)
- wls (Wnt ligand secretion mediator)
- wnt2 (wingless-type MMTV integration site family member 2)
- wnt3 (wingless-type MMTV integration site family, member 3)
- wnt5b (wingless-type MMTV integration site family, member 5b)
- yap1 (Yes1 associated transcriptional regulator)
- ybx1 (Y box binding protein 1)
- znf503 (zinc finger protein 503)

Gene set: head muscle
